# electron transport chain

Organism: Homo sapiens
Source: Harmonizome dataset GO Biological Process Annotations 2025
Set type: biological process
Association: gene-biological process associations from curated gene annotations
Measurement: association by literature curation

A process in which a series of electron carriers operate together to transfer electrons from donors to any of several different terminal electron acceptors to generate a transmembrane electrochemical gradient. (Gene Ontology, GO_0022900)

Genes (18):
- CYB561 (cytochrome b561)
- DHRS2 (dehydrogenase/reductase 2)
- ENOX2 (ecto-NOX disulfide-thiol exchanger 2)
- ETFA (electron transfer flavoprotein subunit alpha)
- ETFB (electron transfer flavoprotein subunit beta)
- ETFDH (electron transfer flavoprotein dehydrogenase)
- ETFRF1 (electron transfer flavoprotein regulatory factor 1)
- FDX1 (ferredoxin 1)
- FDX2 (ferredoxin 2)
- HCCS (holocytochrome c synthase)
- NDOR1 (NADPH dependent diflavin oxidoreductase 1)
- NDUFA5 (NADH:ubiquinone oxidoreductase subunit A5)
- PDIA5 (protein disulfide isomerase family A member 5)
- PPARGC1A (PPARG coactivator 1 alpha)
- SDHA (succinate dehydrogenase complex flavoprotein subunit A)
- SDHB (succinate dehydrogenase complex iron sulfur subunit B)
- UQCRFS1 (ubiquinol-cytochrome c reductase, Rieske iron-sulfur polypeptide 1)
- VDAC2 (voltage dependent anion channel 2)

Link: http://amigo.geneontology.org/amigo/term/GO:0022900
